# inner ear receptor cell stereocilium organization

Organism: Danio rerio
Source: Gene Ontology annotations
Aspect: biological process
Evidence codes: IMP mutant phenotype

A process that is carried out at the cellular level which results in the assembly, arrangement of constituent parts, or disassembly of a stereocilium. A stereocilium is an actin-based protrusion from the apical surface of inner ear receptor cells.

Genes annotated directly (5):
- ift88 (intraflagellar transport 88 homolog): acts upstream of or within, IMP PMID:24626987
- lhfpl5a (LHFPL tetraspan subfamily member 5a): acts upstream of or within, IMP PMID:32009898
- myo7aa (myosin VIIAa): acts upstream of or within, IMP PMID:10958658; IMP PMID:24626987; IMP PMID:9491988
- tomt (transmembrane O-methyltransferase): acts upstream of or within, IMP PMID:28534737
- ush1c (Usher syndrome 1C): acts upstream of or within, IMP PMID:21757509; IMP PMID:24626987

Further genes annotated to more specific terms (5):
atp11a, cdh2, foxj1b, pacsin1b, pdzd7b

Identifier: GO:0060122
Synonyms: inner ear hair cell receptor stereocilium organization; inner ear receptor stereocilium organisation
Parent terms: is a neuron projection development; part of inner ear receptor cell development
Child terms with annotated genes: auditory receptor cell stereocilium organization (4); stereocilium maintenance (1)
